Organism: Homo sapiens
Source: Enrichr library Rare Diseases AutoRIF ARCHS4 Predictions
Set type: genes associated with a disease
Resource: https://amp.pharm.mssm.edu/geneshot/

Genes (200):
CYP2J2, AKR7A3, FUT3, TEP1, VDR, BTNL3, ASL, PRSS8, MYO5B, DGAT1, ABCD1, PTPRH, OLFM4, HELZ2, NUCB1, MVP, ERBB3, UGT2B7, POR, MUC13, CGN, CDHR2, SPINT1, NHSL3, TMEM63B,
SERINC2, TNIP1, SLC13A2, ISX, EPS8L2, PHGR1, MGAT1, SLC6A19, CAPN5, SLC10A2, ENTPD8, MMP15, APOA4, MICALL2, CANT1, ANPEP, PCK2, SLC28A1, KCNQ1, ARHGEF10L, MAPK13, XPNPEP2, ESRRA, C1S, PLA2G2A,
ZSWIM8, C2, MAOA, MALL, DEFA6, SEC16B, CREB3L3, GRN, ZC3H12A, SLC5A9, TMEM82, ACE2, TMEM54, SLC7A9, SDCBP2, MAPKAPK2, ATP8B1, MGAT4B, CERS2, SLC23A1, PLXNB2, CLCA1, NR1H4, TMEM127, LRP5,
MUC3A, C1QC, ALDOB, MYO1D, PLS1, TJP2, DMBT1, SPSB1, PDGFB, OGFR, ANO6, ELMO3, CLRN3, SI, LAD1, C1orf115, FABP2, VIL1, ARHGEF11, HSD11B2, ENTPD5, DPEP1, SELENOP, CCL15-CCL14, MYH14,
CHMP4B, MTMR11, HNF4A, CTNND1, CLDN7, VILL, PBLD, CDC42EP5, SLC39A5, TMEM176A, APOL6, KHNYN, MST1R, ELF3, CLDN23, NECTIN2, FABP1, FOSL2, NAT2, KHK, GUCY2C, SERPINA1, APH1A, PRAP1, LGALS4,
ADH1C, ADAMDEC1, FCGBP, INF2, SBNO2, CDX2, CDH17, LAMP1, GAK, CES2, TMIGD1, NBL1, TSPAN8, NHERF4, KRT20, VNN1, TJP3, CDHR5, LSR, SLC2A2, UNC5CL, GLYCTK, GBA3, MOGAT2, ACE,
JUP, ST14, ENPEP, ZG16, ZDHHC5, BCL3, DNM2, HKDC1, LRP10, BTNL8, CYP2C18, CYP4F12, IL22RA1, DEFA5, MYO15B, SLC46A3, ARHGEF16, EPCAM, GNA11, TGOLN2, NR1I2, SLCO2B1, H6PD, MYO1A, PCK1,
CHP2, GUCA2A, SLC5A1, FCGRT, MTTP, PLCB3, CYP4F2, MEP1A, IL13RA1, SQOR, SLC12A7, GPA33, OTC, UGT2A3, EPS8L3, ACSL5, FLVCR2, AOC1, B3GNT3, CFB, CDX1, MISP, GPT, PRR15L, TMBIM1

Gene list: Intrinsic factor congenital deficiency of
